Organism: Mus musculus
Source: miEAA, GO Annotations indirect mature

microRNAs (4):
mmu-miR-219a-5p mmu-miR-223-3p mmu-miR-340-5p mmu-miR-362-5p

microRNA set: platelet-derived growth factor receptor-alpha signaling pathway (GO:0035790)
